# Sex hormone-binding globulin levels

Organism: Homo sapiens
Source: Harmonizome dataset GWAS Catalog SNP-Phenotype Associations
Set type: phenotype
Association: gene-phenotype associations by manual GWAS curation
Measurement: genetic association by data aggregation from genome-wide association and other genetic association studies

Genes (11):
- SHBG (sex hormone binding globulin)
- JMJD1C (jumonji domain containing 1C)
- TP53 (tumor protein p53)
- GCKR (glucokinase regulator)
- LOC102724596
- SLCO1B1 (solute carrier organic anion transporter family member 1B1)
- BAIAP2L1 (BAR/IMD domain containing adaptor protein 2 like 1)
- CD68 (CD68 molecule)
- CCDC182 (coiled-coil domain containing 182)
- ROBO2 (roundabout guidance receptor 2)
- FTO (FTO alpha-ketoglutarate dependent dioxygenase)

Link: https://www.ebi.ac.uk/gwas/search?query=Sex hormone-binding globulin levels
